Organism: Homo sapiens
Source: Enrichr library lncHUB lncRNA Co-Expression
Set type: genes whose expression correlates most with the named gene across public RNA-seq samples
Resource: https://amp.pharm.mssm.edu/lnchub/

Genes (100):
CLIP2 NLGN3 PCDHGB1 ALDOC MTURN NTRK3 PCDHGA2 ADAM22 LRRTM3 RASSF2 B3GAT1 PCDHGB5 CACNG7 APBB1 PTPRD PCDHGA3 PCDHGA7 PDZD4 ADGRB3 GALNT13 PEA15 DNER PCDHGA9 TMOD2 PCDHGA5
PCDHGB7 RAB41 DNAJC18 PPP2R2B SLAIN1 CMTM5 SCD5 FAM181B DCLK2 DTNA RFTN2 CSPG5 NRXN1 PCYT1B THRA HEPACAM GRIK4 PLEKHB1 GAREM2 NCAM1 GRIA4 ASTN1 KLHL32 ENHO PCDHGC4
TRIM9 VXN PCDHGA1 NLGN2 PCDHGA11 FAM168A CDH10 MMD2 MTSS2 ATP6V1G2 ASIC1 CASTOR3P CDH20 PCDHGA4 GRIA3 SCHIP1 CADM2 PCDHGA10 GPRC5B FAM219A IQCJ-SCHIP1 FEZ1 PURG QKI SYT11
CTNND2 PCDHGB6 NRXN2 GPM6B WASF3 PCDHGB4 DENND5A APC2 GPM6A ZDHHC22 PCDHGA6 PCDHGB3 NDRG2 RND2 MTCL3 ZCCHC24 PCDHGA8 PCDHGC3 KCNJ10 PCDHGA12 PCDHGC5 AMER2 SEPTIN8 PCDHGB2 PHYHIPL

Gene list: PTPRD-AS1
